Organism: Gallus gallus
Source: Gene Ontology annotations
Aspect: biological process
Evidence codes: IEA electronic annotation; ISS sequence or structural similarity

Genes annotated directly (4):
- DICER1 (dicer 1, ribonuclease III): involved in, IEA
- ENDOU (endonuclease, poly(U) specific): involved in, IEA
- GIGYF2 (GRB10 interacting GYF protein 2): involved in, IEA
- PUM1 (pumilio RNA binding family member 1): involved in, ISS

Further genes annotated to more specific terms (195):
MIR24-2, MIR20B, MIR218-1, TRIM71, MIR33A, MIR196B, MIR7-2, MIR20A, MIR219, MIRLET7A3, MIRLET7A2, WTIP, AGO1, MIR125B2, MIR451B, MIR214, MIR460B, MIR142, MIR130A, MIRLET7B, MIR30C2, MIR363, MIR135A1, MIR338, MIR15B,
MIR34B, DDX6, MIR215, MIR92-2, MIR133B, HELZ, MIR456, AGO2, MIR30D, MIR425, ELOB, MIR19B1, MIR203B, MIR26A1, MIR19A, MIR137, MIR29B1, MIR203A, MIR122-1, MIR106A, MIR32, MIR458B, MIR181A2, MIRLET7F1, LOC107053412,
MIR101-2, MIR10B, EIF6, MIR183, MIR144, MIR147-1, MIRLET7C, MIR141, MIR34A, MIR455, MIRLET7E, MIR9-2, MIR458, MIR7B, MIRLET7D, MIR551B, LOC100859691, MIR135A-3, MIR196A2, MIR200B, LOC121107625, MIRLET7A1, MIR499A, MIR302D, MIR135A2,
MIR206, MIR182, MIR15A, MIR18B, MIR125B-1, TNRC6C, MIR489, MIR10C, MIR29B2, MIR143, MIR29A, MIR10A, MIR146C-1, MIR9-4, CNOT1, MIR155, MIR101-1, LOC107052837, MIR146B, MIR302B, PIWIL1, AGO4, MIR122-2, MIR199A2, MIR92A1,
MIR196A1, MIR205, XPO5, MIRLET7G, MIR16-2, MOV10, MIR460A, MIR129-2, MIR129-1, MIR205B, MIR17, MIR124-2, MIR100, MIR1306, MIR1803, MIR217, MIR140, MIR212, MIR302C, MIR9-3, MIR193B, MIR1388A, MIR16-1, MIR9-1, MIR30A,
MIR216B, MIR145, MIR33-2, MIR190B, MIR302A, MIR1662, MIR187, MIR124A, MIR194-1, MIR31, TNRC6A, MIR133C, LIMD1, MIR190A, MIR1-1, MIR30E, MIR1-2, MIR132A, MIR96, MIR146A, MIR103A2, MIR124-3, MIR449B, MIR193A, EIF4G1,
MIR148A, LOC121113423, MIR7-3, PAPD4, MIR138-2, MIR210A, MIR454, MIR449A, MIR16C, MIR18A, MIR184, MIR99A, MIR218-2, MIR29C, MIR133A1, CNOT8, MIR107, MIR15C, MIR367, MIR155HG, MIRLET7F2, CNOT7, MIR23B, AGO3, MIR19B-2,
MIR138-1, MIR449D, MIR490, MIR219A1, LOC121106732, MIRLET7I, MIR133A2, A0A8V0YHR3, MIR30C1, MIR199B1, MIR383, MIR30B, MIR1B, MIR26A-2, MIR103A1, MIR216C, MIR181A1, MIR216A, MIR7-1, MIR375

GO term: post-transcriptional gene silencing
The inactivation of gene expression that occurs after transcription.
Identifier: GO:0016441
Synonyms: posttranscriptional gene silencing; PTGS
Parent terms: is a post-transcriptional regulation of gene expression; is a negative regulation of gene expression
Child terms with annotated genes: regulatory ncRNA-mediated post-transcriptional gene silencing (193); target-directed miRNA degradation (2)
